Gene list: ROCK1 human kinase ARCHS4 coexpression
Species: Homo sapiens
Database: Enrichr library ARCHS4 Kinases Coexp
Set type: genes whose expression correlates most with the named gene across public RNA-seq samples
Resource: http://amp.pharm.mssm.edu/archs4

Genes (299):
AC074367.1 ACAP2 ADAM5 AGO4 AHCTF1 AHNAK AKAP13 AKIRIN2 ALPK1 ANKRD13A ANKRD40 ANKRD44 AP000769.1 APAF1 APBB1IP APOL6 ARFGEF1 ARHGAP26 ARID4B ASXL2 ATM ATP11B ATP5MC2P3 ATXN7 BACH1
BAZ1A BDP1 BIRC6 BLACE BLTP1 BOD1L1 BRWD3 CARD8 CASP8 CASP8AP2 CC2D1B CDC42EP3 CDYL CFLAR CHD1 CHD2 CHP1 CLEC12A CLEC4D CLEC7A CR1 CREBBP CREBRF CSGALNACT2 CTB-133G6.1
CTD-2207O23.3 CTSS CYBB CYLD CYTIP DDX17 DDX60L DENND3 DHCR7 DICER1 DMXL2 DNAJC13 DNAJC21 DOCK10 DOCK11 DOCK2 DOCK5 DOCK8 DPYD DYRK1A EGLN3 ELF1 ELK4 EMB ENO3
EP300 EPB41 ERBIN ETS1 EVI2B FAM91A1 FBXW11P1 FGL2 FLI1 FYB1 GNA13 GOLGA5P1 GPCPD1 GPR174 GVINP1 HAPSTR1 HECA HELB HELZ HERC1 HOMER2 HOXB7 HSPB2 IGF2R IKZF1
IL17RA IL1RAP IL7R INSYN2B IPO8 IQGAP1 IRAK3 ITGA4 ITPR2 ITSN2 JAK1 JAK2 JAML JMJD1C KAT6A KDM2A KDM5A KDM7A KIAA0040 KMT2C KRT18P63 LCP1 LIMK2 LNPEP LRRC37A15P
LRRC59 LRRFIP1 LRRK2 LYN LYST MACF1 MAP3K1 MAP3K2 MARCHF8 MARCKS MARF1 MBNL1 MCL1 MCTP2 MED13L MKRN1 MNDA MRPS21P3 MTCYBP23 MTMR12 MTND5P24 MTND5P32 MTRF1L MXD1 MYCBP2
N4BP2L2 NAIP NBPF14 NBPF19 NCKAP1L NEMF NFAT5 NFKBIZ NIBAN1 NIPBL NPIPA7 NUFIP2 OGFRL1 OGT OR7A19P OSBPL8 PARP14 PARP8 PCF11 PCNX1 PDPK2P PELI1 PEX1 PHF20L1 PHF3
PICALM PIKFYVE PLEKHA2 PLXNC1 PPP1R12A PPP4R3A PRDM2 PRRC2C PTP4A2 PTPRC PTPRJ R3HDM2 RANBP2 RASA2 RASSF2 RBL2 RBM25 RBMS1 RESF1 REV1 RICTOR RIPOR2 RNF149 RNF169 RNF213
RP11-177A2.5 RP11-235D19.4 RP11-23J9.6 RP11-301G23.1 RP11-315D13.1 RP11-34P1.4 RP11-437B10.1 RP11-488L18.4 RP11-530N7.2 RP11-680L20.1 RP11-686D22.10 RP11-925D8.3 RP13-130D24.1 RRP8 RTKN2 SAMD9L SAMHD1 SCAF11 SETD2 SETD7 SETP2 SETX SF3B1 SHFL SHISAL1
SHOC1 SIAH2 SLC12A6 SLTM SMAD2 SMCHD1 SMG1 SMG1P1 SMG1P2 SNRK SNRPEP3 SNTB1 SORL1 SP100 SP3 SPATA20P1 SPG11 SPOPL SSH2 STARD5 STK17B STK4 STRN SYNE2 SYNE3
TACC1 TAF1 TAOK1 TCP11L2 TET2 TIPARP TLR1 TLR4 TLR6 TLR8 TMEM14EP TMEM154 TPR TRANK1 TRAPPC10 TRIP12 TTC4P1 TUT7 TYW3 UBR2 UHRF2 USF3 USP15 USP24 USP34
USP7 UTRN VCAN VCPIP1 VPS13B VPS13C VPS26BP1 VPS9D1 VSTM4 WAPL WASHC4 WDR26 WIPF1 XAF1 XRN1 YOD1 ZBTB1 ZC3H11A ZC3H11B ZMAT3 ZNF124 ZNF132 ZNF286A ZNF341
